Relations of Homo sapiens HOXA11 in MSigDB transcription factor motif sets, through Pathway Commons

HOXA11 has its expression controlled by ALX1; ARNT; ATP12A; CDC5L; CDX2; CEBPA; CEBPD; CUX1; DDIT3; E2F1; EBF2; EN1; ETS2; FOXA1; FOXA2; FOXC1; FOXD1; FOXD3; FOXF2; FOXI1; FOXJ1; FOXJ2; FOXL1; FOXO1; FOXO4.
HOXA11 has its expression controlled by FOXQ1; GABPA; GABPB2; GATA1; HNF1A; HNF4A; HOXA9; JUN; LEF1; LMO2; MAX; MEIS1; MSX1; MYB; MYC; NFE2; NHLH1; NR3C1; ONECUT1; PAX4; PBX1; PITX2; POU2F1; POU3F2; POU6F1.
HOXA11 has its expression controlled by PTF1A; RELA; RFX1; SREBF1; STAT5A; STAT5B; TAL1; TCF3; TCF4; TEF; TFAP4; TP53; TRAF4; VSX1; XBP1; ZEB1; ZIC3.